CG8478 (uncharacterized protein)
Drosophila melanogaster, TransmiR v3, ChIP-seq

Level 1: binding at a predicted promoter (11):
dme-mir-2b-2, dme-mir-13b-1, dme-mir-2a-1, dme-mir-2c, dme-mir-iab-4, dme-mir-4968, dme-mir-4944, dme-mir-10404, dme-mir-9370, dme-mir-2a-2, dme-mir-13a
